Phenotype: Oral leukoplakia
Species: Homo sapiens
Database: Human Phenotype Ontology gene annotations
Description: A thickened white patch on the oral mucosa that cannot be rubbed off.
Identifier: HP:0002745
Synonyms: leukokeratosis; Oral idiopathic keratosis; Oral idiopathic leukoplakia; Oral idiopathic white patch; Oral leucoplakia; Oral leukokeratosis
Parent terms: is a White lesion of the oral mucosa

Genes with this phenotype in their diseases (27):
- ACD (ACD shelterin complex subunit and telomerase recruitment factor): Hoyeraal-Hreidarsson syndrome (ORPHA:3322, frequent); dyskeratosis congenita, autosomal dominant 6 (OMIM:616553); Dyskeratosis congenita (ORPHA:1775, very frequent)
- CAST (calpastatin): peeling skin-leukonuchia-acral punctate keratoses-cheilitis-knuckle pads syndrome (OMIM:616295, 2/4)
- CTC1 (CST telomere replication complex component 1): cerebroretinal microangiopathy with calcifications and cysts 1 (OMIM:612199, occasional); Dyskeratosis congenita (ORPHA:1775, very frequent)
- DCLRE1B (DNA cross-link repair 1B): dyskeratosis congenita, autosomal recessive 8 (OMIM:620133, 1/3)
- DKC1 (dyskerin pseudouridine synthase 1): dyskeratosis congenita, X-linked (OMIM:305000, 3/3); Hoyeraal-Hreidarsson syndrome (ORPHA:3322, frequent); Dyskeratosis congenita (ORPHA:1775, very frequent)
- FERMT1 (FERM domain containing kindlin 1): Kindler syndrome (OMIM:173650, 8/11)
- GJB2 (gap junction protein beta 2): autosomal dominant keratitis-ichthyosis-hearing loss syndrome (OMIM:148210)
- KRT16 (keratin 16): pachyonychia congenita 1 (OMIM:167200, 1/1); Pachyonychia congenita (ORPHA:2309, frequent)
- KRT17 (keratin 17): Pachyonychia congenita (ORPHA:2309, frequent)
- KRT4 (keratin 4): white sponge nevus 1 (OMIM:193900, 8/8)
- KRT6A (keratin 6A): pachyonychia congenita 1 (OMIM:167200, 1/1); pachyonychia congenita 3 (OMIM:615726, 7/10); Pachyonychia congenita (ORPHA:2309, frequent)
- KRT6B (keratin 6B): Pachyonychia congenita (ORPHA:2309, frequent)
- KRT6C (keratin 6C): palmoplantar keratoderma, nonepidermolytic, focal or diffuse (OMIM:615735, 1/17)
- MEFV (MEFV innate immunity regulator, pyrin): Familial Mediterranean fever (ORPHA:342, frequent)
- NHP2 (NHP2 ribonucleoprotein): Dyskeratosis congenita (ORPHA:1775, very frequent); dyskeratosis congenita, autosomal recessive 2 (OMIM:613987, 1/2)
- NOP10 (NOP10 ribonucleoprotein): Dyskeratosis congenita (ORPHA:1775, very frequent)
- NPM1 (nucleophosmin 1): Dyskeratosis congenita (ORPHA:1775, very frequent)
- PARN (poly(A)-specific ribonuclease): Hoyeraal-Hreidarsson syndrome (ORPHA:3322, frequent); dyskeratosis congenita, autosomal recessive 6 (OMIM:616353, 3/4); Dyskeratosis congenita (ORPHA:1775, very frequent)
- RHBDF2 (rhomboid 5 homolog 2): palmoplantar keratoderma-esophageal carcinoma syndrome (OMIM:148500)
- RPA1 (replication protein A1): pulmonary fibrosis and/or bone marrow failure, telomere-related, 6 (OMIM:619767, 1/4)
- RTEL1 (regulator of telomere elongation helicase 1): Hoyeraal-Hreidarsson syndrome (ORPHA:3322, frequent); Dyskeratosis congenita (ORPHA:1775, very frequent)
- TERC (telomerase RNA component): Hoyeraal-Hreidarsson syndrome (ORPHA:3322, frequent); Dyskeratosis congenita (ORPHA:1775, very frequent); dyskeratosis congenita, autosomal dominant 1 (OMIM:127550, 4/12)
- TERT (telomerase reverse transcriptase): Hoyeraal-Hreidarsson syndrome (ORPHA:3322, frequent); Dyskeratosis congenita (ORPHA:1775, very frequent); dyskeratosis congenita, autosomal dominant 1 (OMIM:127550, 4/12); 1 more
- TINF2 (TERF1 interacting nuclear factor 2): Revesz syndrome (OMIM:268130, 2/2); dyskeratosis congenita, autosomal dominant 3 (OMIM:613990, 10/13); Revesz syndrome (ORPHA:3088, frequent); 3 more
- TYMS (thymidylate synthetase): digenic dyskeratosis congenita (OMIM:620040, 4/10); Dyskeratosis congenita (ORPHA:1775, very frequent)
- USB1 (U6 snRNA biogenesis phosphodiesterase 1): Dyskeratosis congenita (ORPHA:1775, very frequent)
- WRAP53 (WD repeat containing antisense to TP53): Dyskeratosis congenita (ORPHA:1775, very frequent); dyskeratosis congenita, autosomal recessive 3 (OMIM:613988, 2/2)

Genes in whose patients this phenotype was looked for and not seen (5):
- KRT17 : pachyonychia congenita 2 (OMIM:167210, 0/4)
- KRT6B : pachyonychia congenita 2 (OMIM:167210, 0/4)
- NHP2 : dyskeratosis congenita, autosomal recessive 1 (OMIM:224230, 0/3)
- NOP10 : dyskeratosis congenita, autosomal recessive 1 (OMIM:224230, 0/3)
- TP53 (tumor protein p53): bone marrow failure syndrome 5 (OMIM:618165, 0/2)
